Organism: Caenorhabditis elegans
Source: Alliance of Genome Resources disease annotations
Evidence codes: IEA electronic annotation

Associated genes (1):
- rab-39 (Ras-related protein rab-39): implicated via orthology, IEA based on RAB39B (Hsa)

Disease: Waisman syndrome
A syndrome characterized by delayed psychomotor development, impaired intellectual development, and early-onset Parkinson disease that has material basis in hemizygous or homozygous mutation in the RAB39B gene on chromosome Xq28.
Identifier: DOID:0111781
Synonyms: basal ganglia disorder with mental retardation; Basal Ganglion Disorder With Mental Retardation; BGMR; early-onset parkinsonism-intellectual disability syndrome; early onset parkinsonism with mental retardation; Laxova Brown Hogan syndrome
Parent terms: is a early-onset Parkinson's disease; is a X-linked recessive disease; is a intellectual disability; is a syndrome; is a basal ganglia disease
